Organism: Mus musculus (genes given as human orthologs)
Source: Harmonizome dataset Allen Brain Atlas Adult Mouse Brain Tissue Gene Expression Profiles
Set type: tissue
Association: gene-tissue associations by differential expression of gene across tissues
Measurement: gene expression by in situ hybridization

High expression (2):
- EOMES (eomesodermin)
- GCNT1 (glucosaminyl (N-acetyl) transferase 1)

Low expression (147):
HOXD10, SLC9B2, GBX2, CABYR, SLC6A18, DNAI7, OXT, IRAK3, MIS18BP1, MSTO1, SLC24A1, POC1B, PTPN18, MYH7, ABCA13, ZNF384, RHBG, PRPF4, ZDHHC12, TACR2, TAAR5, CEACAM1, IL18RAP, BIRC3, ELF4,
PPP1R3A, GJD3, SLC26A1, C14orf39, SLC2A9, BPIFC, BNIPL, ATPSCKMT, EPHX3, TEKT4, TBC1D25, FFAR2, EPPIN-WFDC6, GNAT2, NUP37, XPNPEP2, NRF1, CORIN, IRF6, NGFR, WDR72, ITGAE, NPB, ATP2C1, GLYAT,
NBR1, IL13RA2, SLC22A15, LRRC18, DAPL1, SLC28A3, IGSF23, SAMD3, CCDC169-SOHLH2, CLEC4M, TUBE1, MZT1, SMIM5, CAST, UBXN10, AIF1, STK33, IL22RA1, MMP27, ARHGAP28, UCN3, STIL, IFNK, C4orf51, TEX47,
MLANA, NR1H3, FLT3LG, PARD6G, KLRD1, OR4C3, DTL, KDELR2, RPL12, LY6G5B, RTEL1, ICAM1, AWAT1, RYR3, CREBZF, ARL9, GPR55, ZNF394, GHRH, HDAC10, SLC13A1, SYCP3, SPAST, TMEM258, KISS1R,
DMRT3, SNX22, MOB3A, GGN, WDR64, NRL, STEAP4, ZNF423, MBD5, HACD4, MGAM, OR51A7, TAF4B, LRRC72, LRRC52, IZUMO1, DYNLT5, CLDND2, DENND6A, OR4D5, MRGPRD, IL33R, STPG4, PGM1, LAD1,
FAM217A, PRPS1L1, TTC34, GP2, TMEM207, RPN2, IFT43, PRSS41, MAGEE2, CA9, HECA, BANF2, ACSM5, HMX1, A1BG, COP1, UPK3BL1, CHRNB1, LY75, PFKFB1, SLC67A1, EN2

Gene list: Cerebral cortex
The surface layer of gray matter of the cerebrum that functions chiefly in coordination of sensory and motor information. (BRENDA Tissue and Enzyme Source Ontology, BTO_0000233)
